GO term: U2-type prespliceosome assembly
Species: Bos taurus
Database: Gene Ontology annotations
Description: The aggregation, arrangement and bonding together of a set of components to form an U2-type prespliceosome.
Identifier: GO:1903241
Synonyms: major prespliceosome assembly; major prespliceosome formation; U2-type prespliceosome formation
Parent terms: is a spliceosomal complex assembly
Aspect: biological process
Evidence codes: IBA biological aspect of ancestor; IEA electronic annotation; ISS sequence or structural similarity

Genes annotated directly (4):
- HTATSF1 (HIV-1 Tat specific factor 1): involved in, IBA
- LOC112445002 (HIV Tat-specific factor 1): involved in, IBA
- SF3A1 (splicing factor 3a subunit 1): involved in, ISS; IEA
- SF3A2 (splicing factor 3a subunit 2): involved in, IEA; ISS; IBA
